ZNF664 (Homo sapiens): relations recorded in MSigDB transcription factor motif sets

ZNF664 has its expression controlled by ESRRA; FOXO4; LEF1; SF1; SOX9; SRY; TCF3.